Structure: sensillum of sacculus
Species: Drosophila melanogaster
Database: Alliance of Genome Resources curated wild-type expression
Description: Any sensillum (FBbt:00007152) that is part of some sacculus (FBbt:00004179).
Identifier: FBbt:00110027
Parent terms: is a antennal segment 3 sense organ; is a adult antennal sensillum; part of sacculus
Child terms with annotated genes: sensillum of sacculus chamber III (3); sensillum of sacculus chamber II (3); sensillum of sacculus chamber I (3)

Genes expressed here (3):
- eys (eyes shut): (adult stage, immunohistochemistry) PMID:19135896; (adult stage, immunohistochemistry) PMID:21964331; 1 more
- Obp59a (Odorant-binding protein 59a): (adult stage, in situ reporter) PMID:30230472
- Ir25a (Ionotropic receptor 25a): (adult stage, RNA in situ) PMID:19135896

Further genes annotated to more specific terms (5):
Amt, Ir8a, Ir21a, Ir64a, Ir40a
